GO term: RISC complex assembly
Species: Canis lupus familiaris
Database: Gene Ontology annotations
Description: The process in which a single-stranded small RNA is incorporated within the RNA-initiated silencing complex (RISC). The assembly includes the maturation of the small RNA, the stabilization of the complex by accessory proteins of the RISC complex, duplex separation and the release of the second strand, forming a base-pairing complement complex that mediates gene silencing by small RNA.
Identifier: GO:0070922
Parent terms: is a protein-RNA complex assembly; part of regulatory ncRNA-mediated gene silencing
Aspect: biological process
Evidence codes: IEA electronic annotation

Genes annotated directly: involved in, IEA (6):
DHX9, AGO1, TARBP2, AGO2, TSNAX, CLP1
